microRNA set: MRPL1
Species: Homo sapiens
Database: miEAA, NPInter precursor

microRNAs (2):
- hsa-mir-107
- hsa-mir-6838
